protein localization to postsynaptic membrane
Caenorhabditis elegans, Gene Ontology annotations

A process in which a protein is transported to, or maintained in, a location within a postsynaptic membrane.

Identifier: GO:1903539
Synonyms: protein localisation in postsynaptic membrane; protein localisation to postsynaptic membrane; protein localization in postsynaptic membrane
Parent terms: is a protein localization to postsynapse; is a protein localization to membrane; is a protein localization to cell periphery
Aspect: biological process
Evidence codes: IMP mutant phenotype

Genes annotated directly (6):
- rab-6.2 (Ras-related protein rab-6.2): involved in, IMP (part of command interneuron; has input glr-1; has input cni-1) PMID:22213799
- rme-8 (J domain-containing protein): involved in, IMP (part of neuron; has input glr-1) PMID:22213799
- snx-1 (PX domain-containing protein): involved in, IMP (part of neuron; has input glr-1) PMID:22213799
- unc-11 (Phosphatidylinositol-binding clathrin assembly protein unc-11): involved in, IMP PMID:22213799
- vps-35 (Vacuolar protein sorting-associated protein 35): involved in, IMP (part of neuron; has input glr-1) PMID:22213799
- vps-4 (vesicle-fusing ATPase): involved in, IMP PMID:22213799
